Structure: presumptive tegula
Species: Drosophila melanogaster
Database: Alliance of Genome Resources curated wild-type expression
Description: Region of the wing disc that will develop into the tegula.
Identifier: FBbt:00084730
Parent terms: is a anlage; is a cuboidal/columnar epithelium; part of wing hinge primordium

Genes expressed here (5):
- wg (wingless): (wandering third instar larval stage, in situ reporter) PMID:10704395
- ara (araucan): (third instar larval stage, RNA in situ) PMID:8620542
- caup (caupolican): (third instar larval stage, RNA in situ) PMID:8620542
- Ten-m (Tenascin major): (wandering third instar larval stage, immunohistochemistry) PMID:9142491
- klu (klumpfuss): (third instar larval stage, in situ reporter) PMID:9272953
